# primary ciliary dyskinesia 1

Organism: Drosophila melanogaster
Source: Alliance of Genome Resources disease annotations
Evidence codes: IEA electronic annotation

A primary ciliary dyskinesia that is characterized by autosomal recessive inheritance with outer dynein arm defect and in about half of patients situs inversus and has material basis in compound heterozygous mutation in the DNAI1 gene on chromosome 9p13.

Associated genes (1):
- CG9313 (uncharacterized protein): implicated via orthology, IEA based on DNAI1 (Hsa), Dnai1 (Mmu)

Identifier: DOID:0110594
Synonyms: CILD1; primary ciliary dyskinesia 1 with or without situs inversus
Parent terms: is a primary ciliary dyskinesia
